Organism: Homo sapiens
Source: Harmonizome dataset CCLE Cell Line Gene CNV Profiles
Set type: cell line
Association: gene-cell line associations by copy number variation of gene across cell lines
Measurement: copy number variation by microarray

High copy number (680):
CHCHD3, PTPRD, CNTNAP5, LINC00298, ZFP64, SPRYD3, TNNT3, PTPN5, RIC3, LMO1, MIR4756, BET1L, CIMAP1A, SUMO1P1, TUB, EIF3F, NLRP10, OR10A6, OR10A3, KCNQ1DN, KCNQ1OT1, MIR4486, NAV2-AS4, CSRP3, E2F8,
NAV2-AS5, MRGPRX2, ZDHHC13, KCNQ1, TMEM86A, MRPL23, MIR675, H19, MRPL23-AS1, CTSD, IFITM10, TNNI2, SYT8, SLC17A6, FANCF, CD81, TSSC4, TRPM5, PFDN4, OR5P3, ANO5, OR5E1P, RIC8A, NLRP6, LOC283299,
PGGHG, IFITM5, IFITM2, IFITM3, IFITM1, CYP24A1, PKP3, SIGIRR, ANO9, SPTY2D1, MISFA, LDHAL6A, TSG101, UEVLD, CDKN1C, TPH1, DOK5, LOC100126784, MIR4694, SEPTIN14P20, LDHC, SAA3P, MRGPRX3, DBX1, SAA1,
OR56A1, IGSF22, HPS5, SAA2-SAA4, LOC494141, SAA2, MRGPRX4, SAA4, FAM99A, MIR4298, OR56B1, SIRT3, LSP1, OR52N4, TRIM34, OR52D1, ASCL2, TSPAN32, C11orf21, KCNC1, MYOD1, SERGEF, TRIM5, DUSP8, KRTAP5-2,
KRTAP5-1, KRTAP5-AS1, KRTAP5-4, TRIM22, ZNF214, RBMXL2, NLRP14, UBQLNL, UBQLN3, OR52H1, ZNF217, OR52B6, CARS1, PHLDA2, SNORA54, NAP1L4, SLC67A1, SLC67A1-AS, MRGPRG-AS1, MRGPRG, MRGPRE, SCT, CDHR5, DRD4, OSBPL5,
OR2D2, ILK, TAF10, OR6A2, DNHD1, OR2AG1, ARFIP2, TIMM10B, RRP8, OR10A4, OR10A2, OR2AG2, TPP1, GVINP1, DCHS1, OR10A5, MRPL17, B4GALNT4, PSMD13, OR52E2, OR52A5, OR52A1, PTDSS2, HPX, SAAL1,
OR52I2, OR52I1, TRIM68, OR51G2, OR51G1, OR51T1, SMPD1, APBB1, GTF2H1, OR52K1, OR52K2, OR52R1, OR51F2, OR51F1, OR51S1, OR52L1, OR51A7, CCDC179, SVIP, LDHA, GAS2, OR51B6, OR51B2, OR51M1, OR51B4,
OR56A4, OR51Q1, FAM99B, RNH1, KRTAP5-6, HBE1, HBD, HBBP1, OR51V1, HBB, MIR210, RASSF7, MIR210HG, LMNTD2, LRRC56, HRAS, IRF7, OR51I1, OR2D3, TRIM66, RPL27A, SNORA3A, SNORA3B, ASCL3, ABCC8,
KCNJ11, NCR3LG1, KRTAP5-3, AKIP1, C11orf16, BRSK2, USH1C, ZNF215, OR7E12P, ZNF195, SYT9, TMEM9B, NRIP3, TOLLIP-DT, MUC2, TOLLIP, MUC5B, OR51L1, MMP26, DEAF1, OR52J3, TSPAN4, SLC25A22, CEND1, POLR2L,
RPLP2, CRACR2B, CD151, PIDD1, PNPLA2, SNORA52, MUC6, LOC171391, TMEM80, EPS8L2, CHID1, GATD1, AP2A2, SNORA23, OVCH2, CYB5R2, OR56B4, OLFML1, TRIM3, OR52E6, OR52N2, IPO7, KRTAP5-5, ART5, CDKN2A-AS1,
OR52M1, OR56A5, OR56A3, NTSR1, CNGA4, OR52W1, OR52B2, FHIP1B, C11orf42, HELZ2, OR51I2, LINC00029, LINC01056, OR7E14P, PHRF1, LOC143666, ADM, HBG2, CHRNA10, TRIM21, ART1, TALDO1, DENND2B, PIK3C2A, STK33,
DMRTA1, RPS13, SLC6A5, PPDPF, NUCB2, LINC00659, PCMTD2, MIR5691, SCUBE2, KRT8P41, MRGBP, OGFR, FNDC11, SRMS, PTK6, TCFL5, COL9A3, DPH3P1, DIDO1, BHLHE23, GID8, SLC17A9, EEF1A2, LINC01239, CAVIN3,
LYVE1, DENND5A, ZNF143, LOC644656, MIR4485, MTRNR2L8, RNF141, SOX18, C20orf204, MIR124-3, PPFIBP2, OR51B5, RGS19, LKAAEAR1, NPBWR2, CDKN2B, SAMD10, ZNF512B, UCKL1-AS1, PRPF6, OR51E2, TCEA2, CHRNA4, C11orf58, OR51D1,
OR51E1, AMPD3, HTATIP2, C11orf40, HAR1B, HAR1A, TSHZ2, ARFGAP1, MIR4326, MYT1, FLJ16779, YTHDF1, CDKN2A, HBG1, NUP98, BIRC7, MIR3196, NKAIN4, MTAP, LOC63930, GMEB2, WEE1, TMEM41B, ZGPAT, IRAG1-AS1,
KCNQ2, COL20A1, MIR647, UCKL1, MIR1914, ABHD16B, TPD52L2, MIR941-2, MIR941-4, MIR941-3, MIR941-1, PGAP2, RHOG, DNAJC5, PLEKHA7, TRPC2, CTR9, EIF4G2, SNORD97, PRMT3, OR5P2, SLCO4A1, SLCO4A1-AS1, MIR4687, IRAG1,
RNU6-16P, TSSC2, MIR4686, PSMA7, SS18L1, CDKN2B-AS1, LSM14B, OR52B4, MTG2, INS, INS-IGF2, TH, MIR483, IGF2, IGF2-AS, MIR133A2, MIR1-1HG, MIR1-1, CRMA, ZBED5, ZBED5-AS1, CSNK2A3, MIR1257, ARFRP1, HRH3,
TNFRSF6B, RTEL1, STMN3, RTEL1-TNFRSF6B, SLC2A4RG, LIME1, LOC440028, STIM1, RRM1, FSHB, ZBTB46, MIR4758, LOC100506082, RBBP8NL, SBF2-AS1, CABLES2, RPS21, SOX6, SWAP70, MIR4299, MIR610, KIF18A, OSBPL2, CALCB, EIF3M,
WT1-AS, MIR31, IFNW1, IFNA4, IFNA7, IFNA21, IFNA14, IFNE, IFNA17, ARL14EP, LUZP2, NAV2, PTH, GATA5, IFNA5, KLHL9, IFNA6, HNRNPKP3, LOC100507205, IFNA2, IFNA13, IFNA1, IFNA8, ADRM1, ELAVL2,
LAMA5, MIR129-2, BDNF, MIR31HG, COPB1, TAF4, IFNB1, CALCA, CYP2R1, IFNA22P, WT1, INSC, RCN1, KCNA4, IFNA16, GALNT18, API5, MIR876, OPRL1, LOC100506422, OR4S1, PLAA, TTC17, IMMP1L, MPPED2,
DNAJC24, PSMA1, LRRC19, TEK, MIR670, PAX6, CCKBR, PRRG4, CCDC73, DCDC1, OR52E8, IFNA10, HACD4, BMAL1, BTBD10, SYT13, MIR646HG, PDE3B, MIR873, PAX6-AS1, OR4C3, EDN3, LIN7C, BDNF-AS, LOC100507384,
CHST1, EQTN, NELL1, IFT74, REXO6P, CDH26, SNORD67, LOC100506384, SBF2, FAR1, RRAS2, MIR4533, TUSC1, ELP4, LRP4, MUC15, CREB3L1, C9orf72, IFNK, CCDC34, LGR4, METTL15, LRP4-AS1, ZNF831, LINC02716,
FAM217B, PPP1R3D, PHACTR3, SLC5A12, SYCP2, MIR5582, QSER1, MAPK8IP1, FREY1, CRY2, NELFCD, SLMO2-ATP5E, PRELID3B, TUBB1, OR52E4, CTSZ, ATP5F1E, LARGE2, PEX16, PHF21A, CELF1, PSMC3, SLC39A13, RAPSN, MTCH2,
SEC14L1P1, ALKBH3-AS1, PACSIN3, FOCAD, DKK3, SPON1, PRDM11, CHRM4, MIR4688, MDK, DGKZ, ARFGAP2, MIR3160-1, MIR3160-2, LOC221122, TP53I11, ALKBH3, OR4X2, OR4X1, SLC35C1, TSPAN18, ALX4, AQP7, OR4B1, BBOX1,
DEPDC7, CD82, PARVA, SPI1, NDUFS3, KBTBD4, PTPMT1, C1QTNF4, FAM180B, C11orf96, ACCSL, CDH4, MYBPC3, MICAL2, CAAP1, USP47, HARBI1, MOB3B, FIBIN, SAXO1, MOB2, GNAS, LINC01242, HSD17B12, LINC00958,
LMO2, MIR4473, DDB2, ACP2, NR1H3, MIR491, RRAGA, MIR4474, AGBL2, NFX1, SCARNA8, MADD, ACCS, EXT2, AQP3, MLLT3, AMBRA1, ATG13, CSTPP1, RPS6, ACER2, NOL6, GNAS-AS1, MIR298, MIR296,
STX16, STX16-NPEPL1, NPEPL1, CKAP5, HAUS6, PLIN2, FNBP4, CSTF3-DT, RASSF10, ZNF408, LINC00294, TCP11L1, RAB22A, APCDD1L, APCDD1L-DT, TEAD1, CHMP5, MIR3152, NUP160, F2, ARHGAP1, FAM209A, GCNT7, RTF2, FAM209B,
DENND4C, CSTF1, CASS4, AURKA, MIMS2, SLC24A2, RIGI, SUGT1P1, DNAJA1, SPINK4, BAG1, TZMP1, TOPORS, C11orf91, CD59, VAPB, B4GALT1, ANKRD18B, APTX, CSTF3, TMEM215, FBXO3, OR4C45, SMU1, OR4A47,
RAG1, TFAP2C, ACO1, RAG2, IFTAP

Low copy number (358):
HLCS, PCLO, PTPRE, MBP, ST6GALNAC3, CNBD1, SNORD123, SNHG18, TAS2R1, BASP1-AS1, MARCHF6, CCT5, CMBL, ANKRD33B, MTRR, FASTKD3, LINC01018, UBE2QL1, MED10, GALNT2, BASP1, SLC6A18, SLC6A19, CLPTM1L, MIR4457,
CNTN6, ROPN1L, CFAP90, ZNF622, SLC6A3, LOC401177, SRD5A1, TENT4A, LINC02145, MIR4635, CYP19A1, IRX1, ATPSCKMT, DAP, MIR4278, MIR4458, MIR4636, GLI2, SDHAP3, SLC12A7, PDE4B, NSUN2, LINC01020, NKD2, LOC100506688,
OTULINL, LOC100130744, LINC01019, MRPL36, IRX2-DT, PRDM9, MIR4637, ANKH, SLC9A3-OT1, MIR4456, EXOC3-AS1, EXOC3, SLC9A3, MIR4277, LOC442132, PMCHL1, NDUFS6, LOC728613, LPCAT1, IRX2, ICE1, TERT, GRAPL, PDCD6, AHRR,
OTULIN, CTSO, GPATCH2, LRRC14B, MIR4458HG, IRX4, CTNND2, CNTN4, DNAH5, PLEKHG4B, ADAMTS16, SLC25A24, SDHA, CCDC127, FAM86B2, DHRS4L2, LOC285692, CEP72, FBXO31, CCDC158, GUSBP1, MRC1, TMEM178B, LOC729506, BRD9,
CDH18, MYO10, FAM117A, SLC35B1, TAC4, FLJ45513, KAT7, ANKRD40, ADCY2, LUC7L3, CDH19, MIR548AV, TMEM92, SAMD14, PDK2, DLX3, DLX4, HOXB7, SGCA, PPP1R9B, H1-9P, COL1A1, CDH12, SEMA5A, ACSF2,
CHAD, RSAD1, EPN3, MYCBPAP, CACNA1G-AS1, SPATA20, MRPL27, LRRC59, EME1, MIR5011, FGF19, DSEL, CCND1, LTO1, HOXB6, HOXB-AS3, HOXB8, ABCC3, TOB1, TOB1-AS1, WFIKKN2, XYLT2, MYEOV, ACAA2, SCARNA17,
LOC284080, PHB1, NXPH3, DNAJC21, BRIX1, GDNF, HOXB1, HOXB2, HOXB3, HOXB4, MIR10A, HOXB5, TOP6BL, RCE1, LRFN4, SLC29A2, DLGAP2, B3GNT1, BRMS1, RIN1, RAD1, CD248, STARD6, C18orf54, NDUFV1,
DOC2GP, NUDT8, ACY3, SSH3, TBX10, GSTP1, ANKRD13D, FGF4, ITGA3, PRLR, MIR3591, MIR122, SNORA37, POLI, HOXB13, PRAC1, PRAC2, MIR3185, MIR196A1, HOXB9, NGFR, ACTN3, RBM14, CCDC87, TMEM134,
CABP4, CDK2AP2, CORO1B, PTPRCAP, GPR152, RPS6KB2, CABP2, CARNS1, CCS, ZDHHC24, TRIO, RBM4B, RBM4, RBM14-RBM4, SPTBN2, SPOP, ALDH3B2, RANBP3L, MIR580, LMBRD2, SKP2, CAPSL, IL7R, BBS1, NPAS4,
AGXT2, LOC100506990, MIR1203, SNX11, CBX1, NFE2L1, MC4R, TTC23L, CNIH2, YIF1A, PACS1, TMEM151A, KLC2, RAB1B, TBC1D10C, CACNA1G, PPP1CA, RAD9A, FLJ40194, PHOSPHO1, CLCF1, PMAIP1, C11orf86, PC, FECH,
NARS1, NUP155, SERPINB2, HMSD, FGF3, DYNAP, TARS1, BANF1, EIF1AD, CST6, CATSPER1, GAL3ST3, SF3B2, SERPINB13, SERPINB12, SLC1A3, AMACR, C1QTNF3, RXFP3, SERPINB7, PITPNM1, AIP, CALCOCO2, GIP, ATP5MC1,
SNF8, UBE2Z, PELI3, MRPL11, BOD1L2, ST8SIA3, GRK2, KDM2A, NADK2, SERPINB3, VPS4B, KDSR, EGFLAM-AS4, ZCCHC2, MTMR12, DPP3, TXNL1, TTC33, PTGER4, LOC100506548, SNORD72, RPL37, CCDC68, CDK5RAP3, MIR152,
COPZ2, RAB27B, MRGPRF, NME2, NME1-NME2, NME1, SPAG9, MROH2B, RHOD, POLD4, CDH20, LOC400654, LOC100505474, C5orf22, ZNF532, UTP18, MIR4279, LMAN1, GOLPH3, LOC646719, SART1, GRP, TTLL6, RTTN, RAX,
LOC100132356, ANXA2R, LOC340113, SERPINB4, DAB2, SUB1, CTSF, PAIP1, RICTOR, UGT3A2, IGF2BP1, SELENOP, CDH7, MIR3650, LOC100505549, PRR15L, PNPO, LIFR, SP2, LOC153684, GNGT2, ABI3, MRGPRD, CXXC1, MBD1,
CFAP53, TPCN2, RETREG1, SYT12, RNASEH2C, KAT5, AP5B1, SERPINB10

Gene list: HCC56
cell line derived from large_intestine (Cancer Cell Line Encyclopedia)
